GO term: regulation of resting membrane potential
Species: Gallus gallus
Database: Gene Ontology annotations
Description: Any process that modulates the establishment or extent of a resting potential, the electrical charge across the plasma membrane, with the interior of the cell negative with respect to the exterior. The resting potential is the membrane potential of a cell that is not stimulated to be depolarized or hyperpolarized.
Identifier: GO:0060075
Synonyms: regulation of resting potential
Parent terms: is a regulation of membrane potential
Aspect: biological process
Evidence codes: IEA electronic annotation

Genes annotated directly (3):
- KCNK13 (potassium two pore domain channel subfamily K member 13): involved in, IEA
- KCNK7 (potassium two pore domain channel subfamily K member 7): involved in, IEA
- KCNK9 (potassium two pore domain channel subfamily K member 9): involved in, IEA
